GO term: pyrimidine deoxyribonucleoside monophosphate biosynthetic process
Species: Bos taurus
Database: Gene Ontology annotations
Description: The chemical reactions and pathways resulting in the formation of pyrimidine deoxynucleoside monophosphate, a compound consisting of a pyrimidine base linked to a deoxyribose sugar esterified with phosphate on the sugar.
Identifier: GO:0009177
Synonyms: pyrimidine deoxyribonucleoside monophosphate anabolism; pyrimidine deoxyribonucleoside monophosphate biosynthesis; pyrimidine deoxyribonucleoside monophosphate formation; pyrimidine deoxyribonucleoside monophosphate synthesis
Parent terms: is a pyrimidine nucleoside monophosphate biosynthetic process; is a deoxyribonucleoside monophosphate biosynthetic process; is a pyrimidine deoxyribonucleoside monophosphate metabolic process
Child terms with annotated genes: dUMP biosynthetic process (2); dTMP biosynthetic process (5)
Aspect: biological process
Evidence codes: IEA electronic annotation

Genes annotated directly (2):
- A0ABI0P0L4: involved in, IEA
- DUT (deoxyuridine triphosphatase): involved in, IEA

Further genes annotated to more specific terms (5):
A0ABI0NL44 SHMT1 RRM1 TYMS TK1
